Relations of Homo sapiens PPP1R1A in curated interaction databases, through Pathway Commons

PPP1R1A interacts with ACTA1 (IntAct/BioGRID) [PMID 26186194, 28514442, 33961781]; ACTA2 (IntAct/BioGRID) [PMID 26186194, 28514442]; FGL1 (IntAct/BioGRID) [PMID 26186194, 28514442, 33961781]; JMY (IntAct/BioGRID) [PMID 26186194, 28514442, 33961781]; PPP1CA (BioGRID) [PMID 11564868]; PPP1CB (BioGRID) [PMID 11564868]; PPP1R15A (IntAct/BioGRID/HPRD) [PMID 11564868]; PRMT6 (IntAct/BioGRID) [PMID 26186194, 28514442, 33961781]; RRAGA (IntAct/BioGRID) [PMID 26186194, 28514442, 33961781]; SLC25A11 (IntAct/BioGRID) [PMID 26186194, 28514442, 33961781]; SPEM1 (IntAct/BioGRID) [PMID 26186194, 28514442, 33961781]; ZNF414 (BioGRID) [PMID 26186194]; ZPBP2 (IntAct/BioGRID) [PMID 26186194, 28514442, 33961781].